microRNA set: progesterone 21-hydroxylase activity (GO:0106309)
Species: Homo sapiens
Database: miEAA, GO Annotations indirect mature

microRNAs (1):
hsa-miR-335-5p
